Transcription factor: TARDBP (TAR DNA binding protein) (part 4 of 4)
Species: Homo sapiens
Database: TFLink, small- and large-scale evidence

Targets, continued:
SLC26A5, SLC26A6, SLC26A8, SLC27A1, SLC27A2, SLC27A4, SLC27A5, SLC29A1, SLC29A2, SLC29A3, SLC2A1, SLC2A10, SLC2A13, SLC2A3, SLC2A4, SLC2A4RG, SLC2A5, SLC2A8, SLC30A1, SLC30A4, SLC30A5, SLC30A6, SLC30A7, SLC30A9, SLC31A1,
SLC31A2, SLC33A1, SLC33A2, SLC35A1, SLC35A2, SLC35A3, SLC35A4, SLC35A5, SLC35B1, SLC35B2, SLC35B3, SLC35B4, SLC35D1, SLC35D2, SLC35D4, SLC35E1, SLC35E2A, SLC35E2B, SLC35E3, SLC35E4, SLC35F2, SLC35F5, SLC35F6, SLC35G1, SLC35G6,
SLC35H1, SLC36A1, SLC36A4, SLC37A2, SLC37A3, SLC38A1, SLC38A10, SLC38A12, SLC38A2, SLC38A6, SLC38A7, SLC38A8, SLC38A9, SLC39A1, SLC39A10, SLC39A11, SLC39A13, SLC39A3, SLC39A4, SLC39A6, SLC39A7, SLC39A8, SLC39A9, SLC3A2, SLC40A1,
SLC41A2, SLC43A1, SLC43A2, SLC43A3, SLC44A1, SLC45A2, SLC45A3, SLC45A4, SLC46A3, SLC49A4, SLC4A1AP, SLC4A2, SLC4A7, SLC4A8, SLC50A1, SLC51B, SLC52A2, SLC5A11, SLC5A2, SLC5A3, SLC5A6, SLC60A1, SLC60A2, SLC61A1, SLC66A1,
SLC66A3, SLC67A1, SLC67A2, SLC68A1, SLC6A16, SLC6A19, SLC6A20, SLC6A6, SLC6A9, SLC71A1, SLC75A1, SLC7A11, SLC7A5, SLC7A6, SLC7A6OS, SLC7A7, SLC8A2, SLC8B1, SLC9A1, SLC9A2, SLC9A5, SLC9A6, SLC9A8, SLC9B1, SLC9D1,
SLCO2B1, SLCO3A1, SLCO4A1, SLCO4C1, SLCO5A1, SLF1, SLF2, SLFN11, SLFN12, SLFN12L, SLFN13, SLFN5, SLIRP, SLIT1, SLK, SLMAP, SLTM, SLU7, SLX4, SLX4IP, SLX9, SMAD2, SMAD3, SMAD4, SMAD5,
SMAD6, SMAD7, SMAGP, SMAP1, SMAP2, SMARCA1, SMARCA2, SMARCA4, SMARCA5, SMARCAD1, SMARCAL1, SMARCC1, SMARCC2, SMARCD1, SMARCD2, SMARCD3, SMARCE1, SMC1A, SMC2, SMC3, SMC4, SMC5, SMC6, SMCHD1, SMCO4,
SMCR8, SMDT1, SMG1, SMG5, SMG6, SMG7, SMG8, SMG9, SMIM10, SMIM10L1, SMIM12, SMIM13, SMIM14, SMIM15, SMIM19, SMIM20, SMIM24, SMIM26, SMIM29, SMIM30, SMIM7, SMIM8, SMKR1, SMNDC1, SMO,
SMOX, SMPD1, SMPD2, SMPD3, SMPD4, SMPDL3A, SMR3A, SMS, SMTN, SMU1, SMUG1, SMURF1, SMYD2, SMYD3, SMYD4, SMYD5, SNAI1, SNAI3, SNAP23, SNAP29, SNAP47, SNAPC1, SNAPC2, SNAPC3, SNAPC4,
SNAPC5, SNAPIN, SND1, SNED1, SNF8, SNIP1, SNRK, SNRNP200, SNRNP25, SNRNP27, SNRNP40, SNRNP48, SNRNP70, SNRPA, SNRPA1, SNRPB, SNRPB2, SNRPC, SNRPD1, SNRPD2, SNRPD3, SNRPE, SNRPF, SNRPG, SNTB1,
SNTB2, SNU13, SNUPN, SNW1, SNX1, SNX10, SNX11, SNX12, SNX13, SNX14, SNX15, SNX16, SNX17, SNX18, SNX19, SNX2, SNX20, SNX21, SNX22, SNX24, SNX25, SNX27, SNX29, SNX3, SNX30,
SNX32, SNX33, SNX4, SNX5, SNX8, SNX9, SOAT1, SOCS1, SOCS2, SOCS3, SOCS4, SOCS5, SOCS6, SOCS7, SOD1, SOD2, SON, SORBS1, SORD, SORL1, SORT1, SOS1, SOS2, SOWAHC, SOWAHD,
SOX12, SOX13, SOX18, SOX30, SOX6, SOX7, SOX8, SOX9, SP1, SP110, SP140, SP140L, SP2, SP3, SP4, SP5, SP7, SP8, SPA17, SPACA5, SPACA6, SPACA9, SPAG1, SPAG16, SPAG4,
SPAG5, SPAG7, SPAG8, SPAG9, SPART, SPAST, SPATA1, SPATA13, SPATA17, SPATA18, SPATA2, SPATA20, SPATA24, SPATA2L, SPATA32, SPATA4, SPATA6L, SPATA7, SPATC1, SPATC1L, SPATS1, SPATS2, SPC25, SPCS1, SPCS2,
SPCS3, SPDL1, SPDYC, SPECC1, SPECC1L, SPEF1, SPEF2, SPEN, SPESP1, SPG11, SPG21, SPG7, SPHK1, SPHK2, SPI1, SPIB, SPIC, SPICE1, SPIDR, SPIN1, SPIN2B, SPINDOC, SPINK4, SPINT2, SPIRE1,
SPIRE2, SPMIP4, SPMIP8, SPN, SPNS1, SPOCD1, SPOCK1, SPOP, SPOPL, SPOUT1, SPPL2A, SPPL2B, SPPL3, SPRED1, SPRED2, SPRED3, SPRING, SPRR2A, SPRY1, SPRY2, SPRYD3, SPRYD4, SPRYD7, SPSB1, SPSB2,
SPSB3, SPTAN1, SPTB, SPTBN1, SPTBN2, SPTBN4, SPTBN5, SPTLC1, SPTLC2, SPTSSA, SPTSSB, SPTY2D1, SQLE, SQSTM1, SRA1, SRBD1, SRCAP, SRCIN1, SRD5A1, SRD5A3, SREBF1, SREBF2, SREK1, SREK1IP1, SRF,
SRFBP1, SRGAP1, SRGAP3, SRGN, SRI, SRM, SRP14, SRP19, SRP54, SRP68, SRP72, SRP9, SRPK1, SRPK3, SRPRA, SRPRB, SRR, SRRD, SRRM1, SRRM2, SRRM3, SRRM5, SRRT, SRSF1, SRSF10,
SRSF11, SRSF2, SRSF3, SRSF4, SRSF5, SRSF6, SRSF7, SRSF8, SRSF9, SRXN1, SS18, SS18L1, SS18L2, SSB, SSBP1, SSBP2, SSBP3, SSBP4, SSC4D, SSC5D, SSH1, SSH2, SSNA1, SSPN, SSR2,
SSR3, SSR4, SSRP1, SSTR2, SSU72, SSX2IP, ST13, ST20, ST3GAL1, ST3GAL2, ST3GAL3, ST3GAL4, ST3GAL6, ST6GAL1, ST6GALNAC3, ST6GALNAC6, ST7, ST7L, ST8SIA4, ST8SIA6, STAB1, STAG1, STAG2, STAM, STAM2,
STAMBP, STAMBPL1, STAP1, STAP2, STAR, STARD10, STARD13, STARD3, STARD3NL, STARD4, STARD5, STARD6, STARD7, STARD9, STAT1, STAT2, STAT3, STAT5A, STAT5B, STAT6, STAU1, STAU2, STC2, STEAP1, STEAP1B,
STEAP2, STIL, STIM1, STIM2, STIP1, STK10, STK11, STK11IP, STK16, STK17A, STK17B, STK25, STK26, STK3, STK32C, STK33, STK35, STK36, STK38, STK38L, STK4, STK40, STKLD1, STMN1, STMN3,
STMP1, STN1, STOM, STOML1, STOML2, STON2, STOX1, STPG1, STPG2, STPG4, STRADA, STRADB, STRAP, STRBP, STRIP1, STRIP2, STRN, STRN3, STRN4, STT3A, STT3B, STUB1, STX10, STX11, STX12,
STX16, STX16-NPEPL1, STX17, STX18, STX1B, STX2, STX3, STX4, STX5, STX6, STX8, STXBP2, STXBP3, STXBP5, STXBP5L, STXBP6, STYXL1, SUB1, SUCLA2, SUCLG1, SUCLG2, SUCNR1, SUCO, SUDS3, SUFU,
SUGCT, SUGP1, SUGP2, SUGT1, SULF1, SULF2, SULT1A1, SULT6B1, SUMF1, SUMF2, SUMO1, SUMO2, SUN2, SUOX, SUPT16H, SUPT20H, SUPT3H, SUPT4H1, SUPT5H, SUPT6H, SUPT7L, SUPV3L1, SURF2, SURF4, SURF6,
SUSD3, SUV39H2, SUZ12, SV2A, SV2B, SVBP, SVIL, SVIP, SWAP70, SWI5, SWSAP1, SWT1, SYAP1, SYCE2, SYCE3, SYCP2, SYCP2L, SYCP3, SYF2, SYK, SYMPK, SYN1, SYNC, SYNCRIP, SYNGAP1,
SYNGR1, SYNGR2, SYNGR4, SYNJ1, SYNJ2, SYNJ2BP, SYNJ2BP-COX16, SYNPO2, SYNRG, SYP, SYPL1, SYS1, SYS1-DBNDD2, SYT11, SYT17, SYT3, SYT5, SYT7, SYT8, SYTL1, SYTL3, SYVN1, SZRD1, SZT2, TAB1,
TAB2, TAB3, TACC1, TACC2, TACC3, TACO1, TACR1, TACSTD2, TADA1, TADA3, TAF1, TAF10, TAF11, TAF12, TAF13, TAF15, TAF1A, TAF1B, TAF1C, TAF1D, TAF2, TAF3, TAF4, TAF4B, TAF5,
TAF5L, TAF6, TAF6L, TAF7, TAF8, TAF9, TAF9B, TAFA2, TAFAZZIN, TAGAP, TAGLN2, TAL1, TAL2, TALDO1, TAMALIN, TAMM41, TANGO2, TANGO6, TANK, TAOK1, TAOK3, TAP1, TAP2, TAPBP, TAPBPL,
TARBP1, TARBP2, TARDBP, TARS1, TARS2, TAS1R1, TAS1R3, TAS2R14, TASL, TASOR, TASOR2, TATDN1, TATDN2, TATDN3, TAX1BP1, TAX1BP3, TBC1D1, TBC1D10A, TBC1D10B, TBC1D10C, TBC1D12, TBC1D13, TBC1D14, TBC1D15, TBC1D16,
TBC1D17, TBC1D19, TBC1D2, TBC1D20, TBC1D22A, TBC1D22B, TBC1D23, TBC1D24, TBC1D25, TBC1D2B, TBC1D30, TBC1D31, TBC1D32, TBC1D4, TBC1D7, TBC1D8, TBC1D8B, TBC1D9B, TBCB, TBCC, TBCCD1, TBCD, TBCE, TBCEL, TBK1,
TBKBP1, TBL1X, TBL2, TBL3, TBP, TBPL1, TBX1, TBX10, TBX2, TBX21, TBX6, TBXA2R, TBXAS1, TCAF1, TCAIM, TCEA1, TCEA2, TCEAL1, TCEAL9, TCEANC2, TCERG1, TCF12, TCF19, TCF25, TCF3,
TCF7, TCF7L1, TCF7L2, TCFL5, TCHP, TCIRG1, TCN2, TCOF1, TCP1, TCP11, TCP11L1, TCP11L2, TCTA, TCTN1, TCTN3, TDG, TDH, TDP2, TDRD3, TDRD7, TDRP, TEAD1, TEAD3, TEAD4, TEC,
TECPR2, TEDC1, TEDC2, TEFM, TEKT3, TELO2, TEN1, TENM3, TENM4, TENT2, TENT4A, TENT4B, TENT5A, TENT5B, TENT5C, TEP1, TEPSIN, TERF1, TERF2, TERF2IP, TERT, TESC, TESK1, TESK2, TESMIN,
TESPA1, TET1, TET2, TET3, TEX10, TEX14, TEX15, TEX2, TEX261, TEX264, TEX30, TEX38, TEX48, TEX53, TEX9, TF, TFAM, TFAP2A, TFAP4, TFB1M, TFB2M, TFCP2, TFDP1, TFE3, TFEB,
TFG, TFIP11, TFPI2, TFPT, TFR2, TFRC, TGFA, TGFB1, TGFB2, TGFB3, TGFBI, TGFBR1, TGFBRAP1, TGIF1, TGIF2, TGIF2-RAB5IF, TGM2, TGM5, TGOLN2, TGS1, THADA, THAP1, THAP11, THAP12, THAP2,
THAP3, THAP4, THAP5, THAP7, THAP8, THAP9, THBD, THBS3, THBS4, THEM4, THEM6, THG1L, THNSL1, THOC1, THOC2, THOC3, THOC5, THOC6, THOC7, THOP1, THRAP3, THRB, THSD4, THSD8, THTPA,
THUMPD1, THUMPD2, THUMPD3, THYN1, TIA1, TIAL1, TIAM1, TICAM1, TICAM2, TIFA, TIGAR, TIGD1, TIGD2, TIGD3, TIGD4, TIGD5, TIGD6, TIGD7, TIMCC, TIMELESS, TIMM10, TIMM10B, TIMM13, TIMM17A, TIMM17B,
TIMM21, TIMM22, TIMM23, TIMM23B, TIMM29, TIMM44, TIMM50, TIMM8B, TIMM9, TIMMDC1, TIMP1, TINCR, TINF2, TIPARP, TIPE1, TIPIN, TIPRL, TIRAP, TJAP1, TJP1, TJP2, TJP3, TK1, TK2, TKFC,
TKT, TLCD1, TLCD2, TLCD3A, TLCD3B, TLCD5, TLE2, TLE3, TLE4, TLE5, TLE6, TLK1, TLK2, TLL2, TLN1, TLN2, TLNRD1, TLR1, TLR10, TLR5, TLR6, TM2D1, TM2D2, TM2D3, TM7SF2,
TM7SF3, TM9SF1, TM9SF3, TM9SF4, TMA16, TMA7, TMBIM1, TMBIM4, TMBIM6, TMC6, TMC7, TMC8, TMCC1, TMCC2, TMCC3, TMCO1, TMCO4, TMCO6, TMED1, TMED10, TMED2, TMED5, TMED7, TMED8, TMED9,
TMEM101, TMEM102, TMEM105, TMEM106A, TMEM106B, TMEM106C, TMEM107, TMEM109, TMEM11, TMEM114, TMEM115, TMEM116, TMEM117, TMEM120A, TMEM120B, TMEM121, TMEM123, TMEM126A, TMEM126B, TMEM127, TMEM128, TMEM129, TMEM131, TMEM131L, TMEM132A,
TMEM134, TMEM135, TMEM138, TMEM140, TMEM143, TMEM144, TMEM145, TMEM147, TMEM14A, TMEM14B, TMEM14C, TMEM150A, TMEM156, TMEM160, TMEM161A, TMEM161B, TMEM164, TMEM165, TMEM167A, TMEM167B, TMEM168, TMEM169, TMEM170B, TMEM175, TMEM179B,
TMEM18, TMEM181, TMEM182, TMEM183A, TMEM184A, TMEM184C, TMEM186, TMEM187, TMEM191C, TMEM192, TMEM198, TMEM200A, TMEM200B, TMEM203, TMEM205, TMEM208, TMEM214, TMEM216, TMEM217, TMEM218, TMEM219, TMEM220, TMEM221, TMEM222, TMEM223,
TMEM230, TMEM231, TMEM232, TMEM234, TMEM237, TMEM238, TMEM242, TMEM243, TMEM245, TMEM247, TMEM248, TMEM25, TMEM250, TMEM253, TMEM256, TMEM256-PLSCR3, TMEM258, TMEM259, TMEM260, TMEM263, TMEM266, TMEM267, TMEM268, TMEM272, TMEM273,
TMEM33, TMEM35B, TMEM38A, TMEM38B, TMEM39A, TMEM39B, TMEM41A, TMEM41B, TMEM42, TMEM43, TMEM44, TMEM45A, TMEM50A, TMEM50B, TMEM52, TMEM53, TMEM54, TMEM59, TMEM59L, TMEM60, TMEM62, TMEM63A, TMEM63B, TMEM64, TMEM65,
TMEM67, TMEM68, TMEM69, TMEM70, TMEM72, TMEM74, TMEM74B, TMEM79, TMEM82, TMEM87A, TMEM87B, TMEM8B, TMEM9, TMEM91, TMEM92, TMEM94, TMEM95, TMEM97, TMEM98, TMEM9B, TMF1, TMOD1, TMOD2, TMOD3, TMPO,
TMPPE, TMPRSS13, TMPRSS4, TMSB10, TMSB4X, TMT1B, TMTC2, TMTC3, TMTC4, TMUB1, TMUB2, TMX1, TMX2, TMX3, TMX4, TNC, TNF, TNFAIP1, TNFAIP2, TNFAIP3, TNFAIP8, TNFRSF10A, TNFRSF10B, TNFRSF10C, TNFRSF10D,
TNFRSF11A, TNFRSF11B, TNFRSF13B, TNFRSF13C, TNFRSF14, TNFRSF17, TNFRSF18, TNFRSF19, TNFRSF1A, TNFRSF1B, TNFRSF21, TNFRSF4, TNFRSF8, TNFSF10, TNFSF12, TNFSF13, TNFSF13B, TNFSF14, TNFSF4, TNFSF8, TNFSF9, TNIK, TNIP1, TNIP2, TNK2,
TNKS, TNKS2, TNNC1, TNNC2, TNNI3K, TNNT2, TNNT3, TNPO1, TNPO2, TNPO3, TNRC18, TNRC6A, TNRC6B, TNRC6C, TNS2, TOB1, TOB2, TOE1, TOGARAM1, TOLLIP, TOM1L2, TOMM20, TOMM22, TOMM34, TOMM40,
TOMM40L, TOMM5, TOMM6, TOMM7, TOMM70, TONSL, TOP1MT, TOP2A, TOP2B, TOP3A, TOP3B, TOP6BL, TOPBP1, TOPORS, TOR1A, TOR1AIP1, TOR1AIP2, TOR1B, TOR2A, TOR3A, TOR4A, TOX2, TOX4, TP53, TP53BP1,
TP53BP2, TP53I13, TP53INP1, TP53INP2, TP53RK, TP53TG5, TP63, TP73, TPCN1, TPCN2, TPD52L1, TPD52L2, TPGS1, TPGS2, TPI1, TPK1, TPM2, TPM3, TPM4, TPMT, TPP1, TPP2, TPR, TPRA1, TPRG1L,
TPRKB, TPRN, TPRX1, TPST1, TPT1, TPX2, TRA2A, TRA2B, TRABD, TRABD2A, TRABD2B, TRADD, TRAF1, TRAF2, TRAF3, TRAF3IP3, TRAF4, TRAF5, TRAF6, TRAF7, TRAIP, TRAJ10, TRAJ11, TRAJ12, TRAJ17,
TRAJ18, TRAJ19, TRAJ20, TRAJ22, TRAJ23, TRAJ27, TRAJ28, TRAJ29, TRAJ30, TRAJ31, TRAJ32, TRAJ33, TRAJ34, TRAJ35, TRAJ41, TRAJ42, TRAJ43, TRAJ44, TRAJ45, TRAJ46, TRAJ47, TRAJ48, TRAJ49, TRAJ50, TRAJ52,
TRAJ53, TRAJ54, TRAJ56, TRAJ57, TRAJ59, TRAJ6, TRAJ61, TRAJ7, TRAJ9, TRAK1, TRAK2, TRAM1, TRAM2, TRAP1, TRAPPC1, TRAPPC10, TRAPPC11, TRAPPC12, TRAPPC13, TRAPPC14, TRAPPC2, TRAPPC2B, TRAPPC2L, TRAPPC3, TRAPPC4,
TRAPPC5, TRAPPC6A, TRAPPC6B, TRAPPC9, TRAV12-2, TRAV23DV6, TRAV26-1, TRAV29DV5, TRAV36DV7, TRAV39, TRAV41, TRBC2, TRBJ2-1, TRBJ2-2, TRBJ2-2P, TRBJ2-3, TRBJ2-4, TRBJ2-5, TRBJ2-7, TRBV12-5, TRBV13, TRBV14, TRDC, TRDMT1, TRDV2,
TRDV3, TREM1, TREML2, TRERF1, TREX1, TREX2, TRGV1, TRGV4, TRGV9, TRIAP1, TRIB1, TRIB2, TRIB3, TRIM11, TRIM13, TRIM14, TRIM16, TRIM16L, TRIM17, TRIM2, TRIM21, TRIM22, TRIM24, TRIM25, TRIM26,
TRIM27, TRIM28, TRIM29, TRIM31, TRIM32, TRIM33, TRIM35, TRIM36, TRIM37, TRIM38, TRIM39, TRIM4, TRIM41, TRIM44, TRIM45, TRIM46, TRIM50, TRIM52, TRIM56, TRIM58, TRIM59, TRIM6, TRIM6-TRIM34, TRIM61, TRIM62,
TRIM65, TRIM66, TRIM67, TRIM69, TRIM7, TRIM71, TRIM8, TRIO, TRIOBP, TRIP10, TRIP11, TRIP12, TRIP13, TRIP4, TRIP6, TRIR, TRIT1, TRMO, TRMT1, TRMT10A, TRMT10B, TRMT10C, TRMT11, TRMT112, TRMT13,
TRMT1L, TRMT2A, TRMT2B, TRMT44, TRMT5, TRMT6, TRMT61A, TRMT61B, TRMU, TRNAU1AP, TRNP1, TRNT1, TROAP, TRPC4AP, TRPM4, TRPM6, TRPM7, TRPT1, TRPV2, TRPV3, TRUB1, TRUB2, TSACC, TSC1, TSC2,
TSC22D1, TSC22D2, TSC22D3, TSC22D4, TSEN15, TSEN34, TSEN54, TSFM, TSG101, TSGA10, TSHZ1, TSHZ2, TSLIG1, TSLIG2, TSLIG3A, TSLIG3B, TSLIG3C, TSN, TSNARE1, TSNAX, TSNAX-DISC1, TSNAXIP1, TSPAN1, TSPAN10, TSPAN12,
TSPAN14, TSPAN16, TSPAN2, TSPAN31, TSPAN33, TSPAN4, TSPAN9, TSPO, TSPOAP1, TSPYL4, TSR1, TSR2, TSR3, TSSC4, TSSK3, TSSK6, TST, TSTD1, TSTD2, TSTD3P, TTBK1, TTBK2, TTC1, TTC12, TTC13,
TTC14, TTC16, TTC17, TTC19, TTC21A, TTC21B, TTC22, TTC23, TTC23L, TTC27, TTC3, TTC31, TTC32, TTC33, TTC38, TTC39A, TTC4, TTC5, TTC7A, TTC8, TTC9, TTC9B, TTC9C, TTF1, TTF2,
TTI1, TTI2, TTK, TTL, TTLL1, TTLL10, TTLL11, TTLL12, TTLL13, TTLL4, TTLL9, TTPAL, TTYH1, TTYH2, TUBA1A, TUBA1B, TUBA1C, TUBA4A, TUBA4B, TUBA8, TUBB, TUBB2A, TUBB4A, TUBB4B, TUBD1,
TUBG1, TUBG2, TUBGCP2, TUBGCP3, TUBGCP4, TUBGCP5, TUBGCP6, TUFM, TULP2, TULP3, TULP4, TUSC2, TUT1, TUT4, TUT7, TVP23A, TVP23B, TVP23C, TWF1, TWF2, TWNK, TWSG1, TXLNA, TXLNB, TXLNG,
TXN, TXN2, TXNDC11, TXNDC12, TXNDC15, TXNDC16, TXNDC17, TXNDC5, TXNDC9, TXNIP, TXNL1, TXNL4A, TXNL4B, TXNRD1, TXNRD2, TYK2, TYMP, TYMS, TYROBP, TYSND1, TYW2, TYW3, TYW5, TZMP1, U2AF1L4,
U2AF2, U2SURP, UAP1, UAP1L1, UBA1, UBA2, UBA3, UBA52, UBA6, UBA7, UBAC1, UBAC2, UBALD1, UBALD2, UBAP1, UBAP2, UBAP2L, UBASH3A, UBC, UBD, UBE2A, UBE2B, UBE2D1, UBE2D2, UBE2D3,
UBE2D4, UBE2E1, UBE2E2, UBE2E3, UBE2F, UBE2F-SCLY, UBE2G1, UBE2G2, UBE2H, UBE2I, UBE2J1, UBE2J2, UBE2K, UBE2L3, UBE2L5, UBE2L6, UBE2M, UBE2N, UBE2O, UBE2Q1, UBE2Q2, UBE2QL1, UBE2R2, UBE2S, UBE2T,
UBE2V1, UBE2V2, UBE2W, UBE2Z, UBE3A, UBE3B, UBE3C, UBE3D, UBE4A, UBE4B, UBFD1, UBIAD1, UBL3, UBL4A, UBL5, UBL7, UBLCP1, UBN1, UBN2, UBOX5, UBQLN1, UBQLN2, UBQLN4, UBR1, UBR2,
UBR3, UBR4, UBR5, UBR7, UBTD1, UBTD2, UBTF, UBXN1, UBXN10, UBXN11, UBXN2A, UBXN2B, UBXN4, UBXN6, UBXN7, UCHL3, UCHL5, UCK1, UCKL1, UCN2, UCP1, UCP2, UEVLD, UFC1, UFD1,
UFL1, UFM1, UFSP1, UFSP2, UGCG, UGDH, UGGT1, UGGT2, UGP2, UGT8, UHMK1, UHRF2, UIMC1, ULBP1, ULBP2, ULK2, ULK3, ULK4, UMAD1, UMODL1, UMPS, UNC119, UNC13A, UNC13B, UNC13D,
UNC45A, UNC50, UNC5B, UNC5C, UNC79, UNC80, UNC93B1, UNK, UNKL, UPF1, UPF2, UPF3A, UPF3B, UPK2, UPK3BL1, UPP1, UPP2, UPRT, UQCC1, UQCC2, UQCC3, UQCC4, UQCC5, UQCC6, UQCR10,
UQCR11, UQCRB, UQCRC1, UQCRC2, UQCRH, UQCRQ, URB1, URB2, URGCP, URM1, UROD, UROS, USB1, USE1, USF1, USF2, USF3, USH1G, USHBP1, USO1, USP1, USP11, USP12, USP13, USP14,
USP15, USP16, USP19, USP2, USP20, USP22, USP24, USP25, USP27X, USP28, USP3, USP30, USP31, USP32, USP33, USP34, USP35, USP36, USP37, USP38, USP39, USP4, USP40, USP42, USP44,
USP45, USP46, USP47, USP48, USP49, USP5, USP51, USP53, USP54, USP6NL, USP7, USP8, USP9X, USPL1, UST, UTP11, UTP14A, UTP15, UTP18, UTP20, UTP23, UTP25, UTP3, UTP4, UTP6,
UTRN, UTS2B, UVRAG, UVSSA, UXS1, UXT, VAC14, VAMP1, VAMP2, VAMP3, VAMP4, VAMP7, VAMP8, VANGL1, VANGL2, VAPA, VAPB, VARS1, VARS2, VASH2, VASP, VAT1, VAT1L, VAV1, VAV2,
VAV3, VCAM1, VCL, VCP, VCPIP1, VCPKMT, VDAC1, VDAC2, VDAC3, VEGFA, VEGFB, VEZF1, VEZT, VGF, VGLL4, VHL, VILL, VIM, VIPAS39, VIRMA, VKORC1, VLDLR, VMA12, VMA21, VMA22,
VMAC, VNN2, VOPP1, VPS11, VPS13A, VPS13B, VPS13C, VPS13D, VPS16, VPS18, VPS25, VPS26A, VPS26B, VPS26C, VPS28, VPS29, VPS33A, VPS33B, VPS35, VPS35L, VPS36, VPS37A, VPS37B, VPS37C, VPS37D,
VPS39, VPS41, VPS45, VPS4A, VPS4B, VPS50, VPS51, VPS52, VPS53, VPS54, VPS72, VPS8, VPS9D1, VRK1, VRK2, VRK3, VRTN, VSIG10, VSIG10L, VSIG4, VSIR, VSNL1, VSTM2L, VSTM4, VTA1,
VTI1A, VTI1B, VWA1, VWA5A, VWA5B2, VWA7, VWA8, VWC2, VWCE, VWDE, WAC, WAPL, WARS1, WARS2, WAS, WASF1, WASF2, WASHC2A, WASHC2C, WASHC3, WASHC4, WASHC5, WASL, WBP1, WBP11,
WBP1L, WBP2, WBP4, WDFY1, WDFY2, WDFY4, WDHD1, WDPCP, WDR1, WDR11, WDR12, WDR18, WDR19, WDR20, WDR24, WDR25, WDR26, WDR27, WDR3, WDR31, WDR33, WDR36, WDR37, WDR38, WDR4,
WDR41, WDR43, WDR44, WDR45B, WDR46, WDR47, WDR48, WDR5, WDR53, WDR54, WDR55, WDR59, WDR5B, WDR62, WDR7, WDR70, WDR74, WDR75, WDR76, WDR77, WDR81, WDR82, WDR83, WDR83OS, WDR86,
WDR87, WDR89, WDR90, WDR91, WDR93, WDSUB1, WDTC1, WEE1, WFDC3, WFIKKN1, WFS1, WHAMM, WHR1, WHRN, WIF1, WIPF1, WIPF2, WIPF3, WIPI1, WIPI2, WIZ, WNK1, WNK4, WNT1, WNT10A,
WNT2, WNT2B, WNT3, WRAP53, WRAP73, WRN, WRNIP1, WSB1, WSB2, WTAP, WWC1, WWC2, WWC3, WWOX, WWP1, WWP2, WWTR1, XAB2, XAF1, XBP1, XCR1, XIAP, XIRP1, XKR6, XKR9,
XKRX, XPA, XPC, XPNPEP2, XPNPEP3, XPO1, XPO4, XPO5, XPO6, XPO7, XPOT, XPR1, XRCC1, XRCC2, XRCC3, XRCC4, XRCC5, XRCC6, XRN1, XRN2, XRRA1, XTBD1, XXYLT1, XYLB, XYLT2,
YAE1, YARS1, YARS2, YBEY, YBX1, YBX3, YDJC, YEATS2, YEATS4, YES1, YIF1A, YIF1B, YIPF1, YIPF2, YIPF3, YIPF4, YIPF6, YIPF7, YJEFN3, YJU2, YJU2B, YKT6, YLPM1, YME1L1, YOD1,
YPEL1, YPEL2, YPEL4, YPEL5, YRDC, YTHDC1, YTHDC2, YTHDF1, YTHDF2, YTHDF3, YWHAB, YWHAE, YWHAG, YWHAQ, YWHAZ, YY1, YY1AP1, ZACN, ZAR1L, ZBED1, ZBED11, ZBED2, ZBED3, ZBED4, ZBED6,
ZBED8, ZBED8L, ZBTB1, ZBTB10, ZBTB11, ZBTB12, ZBTB14, ZBTB17, ZBTB18, ZBTB2, ZBTB20, ZBTB21, ZBTB22, ZBTB24, ZBTB25, ZBTB26, ZBTB32, ZBTB33, ZBTB34, ZBTB35, ZBTB37, ZBTB39, ZBTB4, ZBTB40, ZBTB41,
ZBTB42, ZBTB43, ZBTB44, ZBTB45, ZBTB46, ZBTB47, ZBTB49, ZBTB5, ZBTB6, ZBTB7A, ZBTB7B, ZBTB9, ZC2HC1A, ZC2HC1C, ZC3H10, ZC3H11A, ZC3H11D, ZC3H12A, ZC3H12C, ZC3H12D, ZC3H13, ZC3H14, ZC3H15, ZC3H18, ZC3H3,
ZC3H4, ZC3H6, ZC3H7A, ZC3H7B, ZC3H8, ZC3HAV1, ZC3HAV1L, ZC3HC1, ZC4H2, ZCCHC10, ZCCHC14, ZCCHC17, ZCCHC2, ZCCHC24, ZCCHC4, ZCCHC7, ZCCHC8, ZCCHC9, ZCRB1, ZCWPW1, ZCWPW2, ZDBF2, ZDHHC1, ZDHHC11, ZDHHC12,
ZDHHC13, ZDHHC14, ZDHHC15, ZDHHC16, ZDHHC17, ZDHHC18, ZDHHC2, ZDHHC21, ZDHHC23, ZDHHC24, ZDHHC3, ZDHHC4, ZDHHC5, ZDHHC6, ZDHHC7, ZDHHC8, ZEB1, ZER1, ZFAND1, ZFAND2A, ZFAND2B, ZFAND3, ZFAND5, ZFAT, ZFC3H1,
ZFHX2, ZFHX3, ZFP1, ZFP14, ZFP3, ZFP30, ZFP36, ZFP36L1, ZFP36L2, ZFP37, ZFP41, ZFP62, ZFP64, ZFP69, ZFP69B, ZFP90, ZFP91, ZFP91-CNTF, ZFP92, ZFPL1, ZFPM1, ZFPM2, ZFR, ZFTRAF1, ZFX,
ZFYVE1, ZFYVE16, ZFYVE19, ZFYVE21, ZFYVE26, ZFYVE27, ZFYVE28, ZFYVE9, ZGPAT, ZGRF1, ZHX1, ZHX1-C8orf76, ZHX2, ZHX3, ZIC2, ZKSCAN1, ZKSCAN2, ZKSCAN3, ZKSCAN4, ZKSCAN5, ZKSCAN7, ZKSCAN8, ZMAT1, ZMAT2, ZMAT3,
ZMAT5, ZMIZ1, ZMIZ2, ZMPSTE24, ZMYM2, ZMYM3, ZMYM4, ZMYM5, ZMYM6, ZMYND10, ZMYND12, ZMYND19, ZMYND8, ZNF10, ZNF101, ZNF106, ZNF112, ZNF114, ZNF117, ZNF12, ZNF121, ZNF133, ZNF134, ZNF136, ZNF138,
ZNF140, ZNF141, ZNF142, ZNF143, ZNF146, ZNF148, ZNF154, ZNF155, ZNF16, ZNF160, ZNF165, ZNF169, ZNF17, ZNF174, ZNF175, ZNF18, ZNF180, ZNF181, ZNF182, ZNF184, ZNF185, ZNF189, ZNF19, ZNF195, ZNF197,
ZNF2, ZNF20, ZNF200, ZNF202, ZNF205, ZNF207, ZNF211, ZNF212, ZNF213, ZNF217, ZNF219, ZNF221, ZNF222, ZNF223, ZNF224, ZNF225, ZNF226, ZNF227, ZNF229, ZNF23, ZNF230, ZNF232, ZNF233, ZNF234, ZNF235,
ZNF236, ZNF239, ZNF24, ZNF25, ZNF250, ZNF251, ZNF253, ZNF26, ZNF260, ZNF263, ZNF266, ZNF267, ZNF268, ZNF274, ZNF275, ZNF276, ZNF277, ZNF280B, ZNF280C, ZNF280D, ZNF281, ZNF282, ZNF283, ZNF284, ZNF286A,
ZNF292, ZNF296, ZNF3, ZNF30, ZNF300, ZNF302, ZNF304, ZNF311, ZNF316, ZNF317, ZNF318, ZNF32, ZNF320, ZNF321P, ZNF322, ZNF324, ZNF324B, ZNF326, ZNF329, ZNF331, ZNF333, ZNF335, ZNF337, ZNF33A, ZNF33B,
ZNF34, ZNF341, ZNF343, ZNF345, ZNF346, ZNF35, ZNF350, ZNF354A, ZNF354B, ZNF358, ZNF366, ZNF367, ZNF37A, ZNF382, ZNF383, ZNF384, ZNF385A, ZNF391, ZNF394, ZNF395, ZNF396, ZNF397, ZNF398, ZNF404, ZNF407,
ZNF408, ZNF41, ZNF410, ZNF414, ZNF416, ZNF417, ZNF418, ZNF419, ZNF420, ZNF423, ZNF425, ZNF426, ZNF428, ZNF432, ZNF436, ZNF438, ZNF440, ZNF441, ZNF442, ZNF443, ZNF444, ZNF445, ZNF446, ZNF449, ZNF45,
ZNF451, ZNF460, ZNF461, ZNF462, ZNF470, ZNF473, ZNF48, ZNF480, ZNF483, ZNF484, ZNF485, ZNF487, ZNF490, ZNF491, ZNF493, ZNF496, ZNF497, ZNF500, ZNF501, ZNF503, ZNF507, ZNF510, ZNF511, ZNF511-PRAP1, ZNF512,
ZNF512B, ZNF513, ZNF514, ZNF516, ZNF517, ZNF518A, ZNF524, ZNF525, ZNF526, ZNF527, ZNF528, ZNF529, ZNF530, ZNF540, ZNF543, ZNF544, ZNF546, ZNF547, ZNF548, ZNF549, ZNF550, ZNF551, ZNF552, ZNF554, ZNF555,
ZNF557, ZNF558, ZNF561, ZNF562, ZNF563, ZNF564, ZNF565, ZNF566, ZNF567, ZNF569, ZNF57, ZNF570, ZNF571, ZNF572, ZNF573, ZNF574, ZNF575, ZNF576, ZNF579, ZNF580, ZNF581, ZNF582, ZNF583, ZNF584, ZNF585A,
ZNF585B, ZNF586, ZNF587, ZNF587B, ZNF589, ZNF592, ZNF593, ZNF594, ZNF596, ZNF597, ZNF598, ZNF599, ZNF605, ZNF606, ZNF607, ZNF608, ZNF609, ZNF613, ZNF614, ZNF615, ZNF616, ZNF619, ZNF620, ZNF621, ZNF622,
ZNF623, ZNF624, ZNF625, ZNF625-ZNF20, ZNF627, ZNF628, ZNF629, ZNF630, ZNF639, ZNF644, ZNF646, ZNF649, ZNF652, ZNF653, ZNF654, ZNF655, ZNF665, ZNF668, ZNF669, ZNF670, ZNF670-ZNF695, ZNF671, ZNF674, ZNF678, ZNF682,
ZNF684, ZNF687, ZNF688, ZNF689, ZNF691, ZNF692, ZNF696, ZNF697, ZNF7, ZNF70, ZNF706, ZNF707, ZNF709, ZNF71, ZNF710, ZNF717, ZNF718, ZNF721, ZNF736, ZNF74, ZNF740, ZNF746, ZNF747, ZNF749, ZNF75A,
ZNF75D, ZNF76, ZNF761, ZNF764, ZNF768, ZNF77, ZNF770, ZNF771, ZNF772, ZNF773, ZNF774, ZNF775, ZNF776, ZNF777, ZNF778, ZNF780A, ZNF780B, ZNF781, ZNF782, ZNF783, ZNF784, ZNF785, ZNF786, ZNF787, ZNF788P,
ZNF789, ZNF79, ZNF790, ZNF791, ZNF792, ZNF793, ZNF799, ZNF8, ZNF805, ZNF808, ZNF81, ZNF813, ZNF814, ZNF816, ZNF821, ZNF823, ZNF827, ZNF829, ZNF83, ZNF830, ZNF836, ZNF837, ZNF839, ZNF84, ZNF843,
ZNF846, ZNF850, ZNF852, ZNF853, ZNF860, ZNF862, ZNF865, ZNF875, ZNF878, ZNF879, ZNF891, ZNF92, ZNF93, ZNFX1, ZNHIT1, ZNHIT2, ZNHIT3, ZNHIT6, ZNRD2, ZNRF1, ZNRF2, ZNRF3, ZP3, ZPBP2, ZPR1,
ZRANB2, ZRANB3, ZRSR2, ZSCAN12, ZSCAN16, ZSCAN2, ZSCAN20, ZSCAN21, ZSCAN22, ZSCAN25, ZSCAN26, ZSCAN29, ZSCAN30, ZSCAN31, ZSCAN32, ZSCAN5A, ZSCAN9, ZSWIM3, ZSWIM4, ZSWIM5, ZSWIM6, ZSWIM7, ZSWIM8, ZSWIM9, ZUP1,
ZW10, ZWILCH, ZWINT, ZYG11B, ZYX, ZZEF1, ZZZ3
